LMO1 (Homo sapiens): relations recorded in curated interaction databases

LMO1 interacts with ABI1 (IntAct/BioGRID) [PMID 32296183]; ABI2 (IntAct/BioGRID) [PMID 32296183]; ADAMTSL4 (IntAct/BioGRID) [PMID 25416956]; AKAP9 (IntAct/BioGRID) [PMID 32296183]; AKNA (IntAct/BioGRID) [PMID 32296183]; ANTXR1 (BioGRID) [PMID 33961781]; ARHGEF25 (BioGRID) [PMID 33961781]; ASB15 (IntAct/BioGRID) [PMID 32296183]; ATF1 (BIND) [PMID 15806162]; ATF2 (BIND) [PMID 15546613]; ATF3 (BioGRID) [PMID 33961781]; BANP (IntAct/BioGRID) [PMID 32296183]; BCAS2 (IntAct/BioGRID) [PMID 32296183]; BCL11A (IntAct/BioGRID) [PMID 25416956]; BCL3 (BIND) [PMID 15829968]; BIVM (IntAct/BioGRID) [PMID 32296183]; BLZF1 (IntAct/BioGRID) [PMID 25416956, 31515488, 32296183]; BNC2 (IntAct/BioGRID) [PMID 32296183]; BYSL (IntAct/BioGRID) [PMID 32296183]; C1orf146 (BioGRID) [PMID 33961781]; C1orf52 (BioGRID) [PMID 33961781]; CARD9 (IntAct/BioGRID) [PMID 25416956]; CBL (BioGRID) [PMID 36470425]; CBY2 (IntAct/BioGRID) [PMID 25416956, 27107012]; CCDC33 (BioGRID) [PMID 32296183].
LMO1 interacts with CCDC88B (IntAct/BioGRID) [PMID 32296183]; CDC25C (BioGRID) [PMID 28094252]; CDCA7L (IntAct/BioGRID) [PMID 25416956]; CDX4 (IntAct/BioGRID) [PMID 25416956]; CENPE (BioGRID) [PMID 33961781]; CEP170P1 (IntAct/BioGRID) [PMID 25416956]; CEP44 (IntAct/BioGRID) [PMID 25416956]; CEP57L1 (IntAct/BioGRID) [PMID 32296183]; CHCHD3 (IntAct/BioGRID) [PMID 32296183]; CHEK2 (BioGRID) [PMID 28094252]; CHML (BioGRID) [PMID 33961781]; CHUK (BIND) [PMID 15494311, 15808510]; CPS1 (BioGRID) [PMID 33961781]; CPSF3 (BioGRID) [PMID 33961781]; CREB1 (BIND) [PMID 15806162]; CREBBP (BIND) [PMID 15808510]; CTNNB1 (BIND) [PMID 15592430, 15829968]; DDIT4L (IntAct/BioGRID) [PMID 32296183]; DEPDC5 (BioGRID) [PMID 33961781]; DNAAF2 (BioGRID) [PMID 33961781]; E2F1 (BIND) [PMID 11799067, 15574337]; E2F2 (BIND) [PMID 15574337]; E2F3 (BIND) [PMID 15574337]; E2F4 (BIND) [PMID 11799067, 15525513, 15782160]; ELK1 (BIND) [PMID 15806162].
LMO1 interacts with EP300 (BIND) [PMID 15494311]; ERBB2 (BIND) [PMID 15380516]; ERBIN (BioGRID) [PMID 15123239]; ERCC3 (BIND) [PMID 15893730]; ESR1 (BIND) [PMID 15808510]; ESX1 (BIND) [PMID 15897875]; EVI5 (IntAct/BioGRID) [PMID 32296183]; FBXO16 (IntAct/BioGRID) [PMID 32296183]; GABPB1 (IntAct/BioGRID) [PMID 21516116, 25416956]; GAS8 (IntAct/BioGRID) [PMID 32296183]; GATA3 (BioGRID/HPRD) [PMID 9020185, 9819382]; GOLGA2 (IntAct/BioGRID) [PMID 25416956, 32296183]; GPATCH2L (IntAct/BioGRID) [PMID 32296183]; GPRASP3 (IntAct/BioGRID) [PMID 32296183]; GTF2B (BIND) [PMID 15897875]; H3-4 (BIND) [PMID 15494311]; HDAC3 (BIND) [PMID 15494311, 15829968]; HDX (IntAct/BioGRID) [PMID 32296183]; HGS (IntAct/BioGRID) [PMID 32296183]; HMBOX1 (IntAct/BioGRID) [PMID 32296183]; HMG20A (IntAct/BioGRID) [PMID 32296183]; HNRNPH1 (IntAct/BioGRID) [PMID 32296183]; HNRNPM (IntAct/BioGRID) [PMID 32296183]; HOMEZ (BioGRID) [PMID 32296183]; HSPB2 (IntAct/BioGRID) [PMID 32296183].
LMO1 interacts with HSPB2-C11orf52 (BioGRID) [PMID 32296183]; IFI35 (BIND) [PMID 15380516]; IKBKB (BIND) [PMID 15494311]; IKZF1 (IntAct/BioGRID) [PMID 32296183]; IKZF3 (IntAct/BioGRID) [PMID 25416956, 31515488]; ISL2 (BioGRID) [PMID 33961781]; ISY1 (IntAct/BioGRID) [PMID 32296183]; JUN (BIND) [PMID 15546613, 15806162]; KANK2 (IntAct/BioGRID) [PMID 25416956, 32296183]; KAT5 (BIND) [PMID 15829968]; KBTBD2 (BioGRID) [PMID 33961781]; KCTD1 (IntAct/BioGRID) [PMID 32296183]; KIAA1328 (IntAct/BioGRID) [PMID 32296183]; KLF2 (BIND) [PMID 15735666]; KRBOX4 (IntAct/BioGRID) [PMID 32296183]; KRT16 (IntAct/BioGRID) [PMID 32296183]; KRT40 (IntAct/BioGRID) [PMID 25416956]; KRT75 (IntAct/BioGRID) [PMID 32296183]; LDB1 (IntAct/BioGRID/HPRD) [PMID 9872335, 25416956, 32296183, 33961781]; LDB2 (IntAct/BioGRID) [PMID 32296183]; LMO4 (BioGRID) [PMID 33961781]; LMX1B (BioGRID) [PMID 33961781]; LPXN (IntAct/BioGRID) [PMID 25416956, 32296183]; LYL1 (BioGRID/HPRD) [PMID 7957052]; LZTS1 (IntAct/BioGRID) [PMID 32296183].
LMO1 interacts with LZTS2 (IntAct/BioGRID) [PMID 25416956]; MAD1L1 (IntAct/BioGRID) [PMID 32296183]; MAP3K1 (BIND) [PMID 15829968]; MBD1 (BIND) [PMID 14633992]; MBD2 (BIND) [PMID 14633992]; MBD3 (BIND) [PMID 14633992]; MBD3L1 (IntAct/BioGRID) [PMID 32296183]; MECP2 (BIND) [PMID 14633992]; MED1 (BIND) [PMID 15989967]; MEOX2 (BioGRID) [PMID 32296183]; MISP (IntAct/BioGRID) [PMID 32296183]; MN1 (BioGRID) [PMID 33961781]; MSS51 (IntAct/BioGRID) [PMID 32296183]; MYC (BIND) [PMID 15856024]; MYCN (BIND) [PMID 15660126]; NAGK (IntAct/BioGRID) [PMID 27107012, 32296183]; NCOA3 (BIND) [PMID 15808510]; NCOR1 (BIND) [PMID 15829968]; NCOR2 (BIND) [PMID 15494311]; NDUFA7 (IntAct/BioGRID) [PMID 32296183]; NFKB1 (BIND) [PMID 15494311, 15829968]; NHLH1 (HPRD) [PMID 10603358]; NRDC (BioGRID) [PMID 33961781]; NTAQ1 (IntAct/BioGRID) [PMID 32296183]; NUTM1 (IntAct/BioGRID) [PMID 25416956].
LMO1 interacts with ORC2 (BIND) [PMID 15910003]; PHC2 (IntAct/BioGRID) [PMID 21516116, 25416956]; PIAS2 (BIND) [PMID 15580267]; PICK1 (IntAct/BioGRID) [PMID 32296183]; PLS1 (BioGRID) [PMID 33961781]; POLR2A (BIND) [PMID 15565158, 15808510, 15829968, 15899964]; POLR3GL (IntAct/BioGRID) [PMID 32296183]; PPP1R13B (IntAct/BioGRID) [PMID 32296183]; PRDM6 (IntAct/BioGRID) [PMID 32296183]; PSMB1 (IntAct/BioGRID) [PMID 32296183]; PTPN3 (IntAct/BioGRID) [PMID 25416956, 32296183]; PXN (IntAct/BioGRID) [PMID 32296183]; RB1 (BIND) [PMID 15716956]; RBBP8 (IntAct/BioGRID) [PMID 25416956]; RBL2 (BIND) [PMID 15525513]; RCN1 (IntAct/BioGRID) [PMID 32296183]; REL (IntAct/BioGRID) [PMID 25416956]; RELA (BIND) [PMID 15494311, 15652748, 15660126]; RUVBL1 (BIND) [PMID 15829968]; RUVBL2 (BIND) [PMID 15829968]; SAXO1 (IntAct/BioGRID) [PMID 25416956]; SERPINB13 (BIND) [PMID 15829968]; SNTA1 (BioGRID) [PMID 15123239]; SOX5 (IntAct/BioGRID) [PMID 21516116, 25416956]; SP1 (BIND) [PMID 11988536].
LMO1 interacts with SPG21 (IntAct/BioGRID) [PMID 32296183]; SRF (BIND) [PMID 15806162]; SSBP2 (BioGRID) [PMID 33961781]; SSBP3 (IntAct/BioGRID) [PMID 30833792, 33961781]; SSBP4 (BioGRID) [PMID 33961781]; STAG3L4 (BioGRID) [PMID 33961781]; SYTL4 (IntAct/BioGRID) [PMID 32296183]; TAB2 (BIND) [PMID 15829968]; TADA2A (IntAct/BioGRID) [PMID 32296183]; TAF1 (BIND) [PMID 15899964, 15988478]; TAL1 (BioGRID/HPRD) [PMID 7957052, 8078932]; TAL2 (BioGRID/HPRD) [PMID 7957052]; TASOR2 (IntAct/BioGRID) [PMID 25416956]; TCF4 (IntAct/BioGRID) [PMID 25416956]; TCP10L (IntAct/BioGRID) [PMID 32296183]; TFIP11 (IntAct/BioGRID) [PMID 25416956, 31515488, 32296183]; TLE5 (IntAct/BioGRID) [PMID 25416956]; TRIM27 (IntAct/BioGRID) [PMID 25416956]; TRIM35 (IntAct/BioGRID) [PMID 32296183]; TRIM54 (IntAct/BioGRID) [PMID 32296183]; TRIO (BioGRID) [PMID 33961781]; TSC22D4 (IntAct/BioGRID) [PMID 32296183]; TSSC4 (BioGRID) [PMID 33961781]; UBE2D1 (BIND) [PMID 15494311]; UBE3D (BioGRID) [PMID 33961781].
LMO1 interacts with UFSP2 (IntAct/BioGRID) [PMID 32296183]; UHMK1 (IntAct/BioGRID) [PMID 32296183]; UNKL (IntAct/BioGRID) [PMID 32296183]; UTP14A (IntAct/BioGRID) [PMID 32296183]; VBP1 (IntAct/BioGRID) [PMID 32296183]; WASHC1 (BioGRID) [PMID 32296183]; WDHD1 (BioGRID) [PMID 33961781]; XRCC5 (BIND) [PMID 15910003]; YWHAE (BIND/BioGRID) [PMID 15494311, 28094252]; ZBTB17 (BIND) [PMID 15856024]; ZBTB33 (BIND) [PMID 15543138]; ZBTB43 (IntAct/BioGRID) [PMID 25416956, 31515488, 32296183, 33961781]; ZBTB8B (IntAct/BioGRID) [PMID 32296183]; ZCCHC12 (IntAct/BioGRID) [PMID 32296183]; ZFP90 (IntAct/BioGRID) [PMID 32296183]; ZNF143 (IntAct/BioGRID) [PMID 32296183]; ZNF177 (IntAct/BioGRID) [PMID 32296183]; ZNF19 (IntAct/BioGRID) [PMID 32296183]; ZNF219 (IntAct/BioGRID) [PMID 25416956]; ZNF24 (IntAct/BioGRID) [PMID 32296183]; ZNF354C (BioGRID) [PMID 32296183]; ZNF417 (IntAct/BioGRID) [PMID 32296183]; ZNF460 (IntAct/BioGRID) [PMID 32296183]; ZNF507 (BioGRID) [PMID 33961781]; ZNF511 (IntAct/BioGRID) [PMID 32296183].
LMO1 interacts with ZNF526 (IntAct/BioGRID) [PMID 32296183]; ZNF620 (IntAct/BioGRID) [PMID 32296183]; ZNF641 (IntAct/BioGRID) [PMID 32296183]; ZNF688 (IntAct/BioGRID) [PMID 32296183]; ZNF76 (IntAct/BioGRID) [PMID 32296183]; ZNF785 (BioGRID) [PMID 32296183]; ZNF84 (IntAct/BioGRID) [PMID 32296183].